# sense organ

Organism: Homo sapiens
Source: Harmonizome dataset TISSUES Curated Tissue Protein Expression Evidence Scores
Set type: tissue
Association: protein-tissue associations by integrating evidence from manual literature curation
Measurement: association by literature curation

A bodily structure that receives a stimulus (as heat or sound waves) and is affected in such a manner as to initiate a wave of excitation in associated sensory nerve fibers which convey specific impulses to the central nervous system where they are interpreted as corresponding sensations: RECEPTOR. (BRENDA Tissue and Enzyme Source Ontology, BTO_0000202)

Genes (1757):
A4GALT, AACS, AASDHPPT, ABAT, ABCA12, ABCA13, ABCA4, ABCB10, ABCB8, ABCC5, ABCC6, ABCD4, ABCG1, ABHD11, ABLIM1, ABRAXAS2, ABTB3, ACAD11, ACADS, ACAP2, ACER3, ACOX1, ACSL4, ACSS1, ACSS2,
ACTB, ACTG1, ACTN1, ACTR2, ACTR6, ACVR1B, ADAM15, ADCY4, ADCY6, ADD2, ADGRA3, ADGRF1, ADGRF4, ADGRG4, ADSL, ADSS2, AEBP2, AFG1L, AFG3L2, AGMO, AGO2, AGPS, AGRN, AGTRAP, AHCTF1,
AHCYL1, AHNAK2, AIPL1, AK1, AK2, AKNA, AKR1B1, AKR1B15, AKR1C2, AKR1C3, ALAD, ALDH1A1, ALDH1B1, ALDH3A1, ALDH4A1, ALDOA, ALDOC, ALG11, ALG12, ALOX15, ALS2CL, AMDHD2, AMER2, AMPD1, ANGPTL7,
ANK2, ANKRD13C, ANKRD33, ANKZF1, ANO2, ANP32E, ANTKMT, ANXA4, AOC2, AP2S1, AP3M1, APH1A, APIP, APOD, APOE, APOLD1, APP, AQP1, ARB2A, ARF1, ARFGAP2, ARHGAP11A, ARHGAP17, ARHGAP24, ARHGAP32,
ARHGAP36, ARHGDIG, ARHGEF10L, ARHGEF19, ARHGEF37, ARID5B, ARL1, ARL11, ARL4D, ARL6IP4, ARMC10, ARMCX3, ARR3, ARRDC2, ASAP3, ASB15, ASB16, ASB18, ASMT, ASPSCR1, ASRGL1, ASTN2, ATAD2, ATAD3A, ATG16L2,
ATG3, ATL1, ATOH7, ATOH8, ATP13A4, ATP13A5, ATP1A1, ATP1B1, ATP1B2, ATP2A1, ATP2A2, ATP5F1A, ATP5PF, ATP6V1B2, ATP6V1C2, ATP6V1H, ATP8B3, AUNIP, AUP1, B2M, B3GAT3, B4GALNT3, B4GALT3, BAG3, BAIAP2L2,
BBS12, BCAR1, BCKDHB, BCL10, BCL2L11, BCL2L13, BCO1, BEST3, BEX3, BFSP1, BFSP2, BIVM, BLOC1S3, BLOC1S5, BMAL2, BNIP2, BOLA2, BOLA2B, BOP1, BPIFA2, BPIFB1, BRF2, BRI3, BRPF1, BRSK2,
BSG, BTBD6, BTN2A2, BTN3A2, BUB1B, BUB3, BZW1, C15orf62, C1GALT1C1, C2CD3, C6orf136, C6orf47, CA12, CA13, CAAP1, CABLES2, CABP1, CABP2, CABP4, CABP5, CACNA1F, CACNA2D4, CACNG6, CAD, CALN1,
CALR, CAMKV, CAMSAP1, CAMSAP2, CAMSAP3, CAMTA2, CAPRIN1, CAPS2, CAPZA2, CAPZB, CARD8, CARD9, CASP3, CASP9, CAT, CBFA2T2, CBFB, CBS, CCDC14, CCDC25, CCDC28B, CCDC88B, CCNF, CCNG1, CD44,
CDC42EP4, CDC50B, CDC73, CDCA7L, CDH1, CDH23, CDH3, CDHR1, CDIP1, CDK5RAP1, CDK5RAP2, CDK6, CDKN1A, CDKN3, CDR2, CDS1, CDS2, CDYL, CEACAM6, CELF3, CENPE, CENPL, CENPP, CEP170B, CEP41,
CEP83, CEP85, CERKL, CERS5, CES3, CHD1L, CHD6, CHD7, CHKB, CHM, CHN1, CHRFAM7A, CHRM5, CHRNA1, CHRNA10, CHRNA5, CHRNA7, CHRNB1, CHRNG, CHTOP, CHURC1, CIAO2B, CIRSR, CISD2, CKB,
CLASP1, CLCA2, CLCN2, CLCN3, CLCN4, CLCN7, CLDN9, CLDND1, CLEC4F, CLNS1A, CLRN1, CLTB, CLUL1, CNFN, CNGA1, CNGB1, CNGB3, CNOT8, CNPY2, CNTNAP2, COCH, COG2, COL12A1, COL4A2, COL4A4,
COL4A6, COMMD7, COPG2, COPS5, CORO2A, CORO6, CORO7, COX6B1, COX6C, CPA6, CPE, CPLX1, CPLX4, CPSF4, CPT1A, CPT1C, CRB1, CRB2, CRB3, CREB1, CREB3L2, CREBRF, CREG1, CRIPT, CRK,
CRMP1, CRX, CRYAA, CRYBB1, CRYBB2, CRYBB3, CRYBG2, CRYBG3, CRYGA, CRYGC, CRYGD, CRYGS, CRYM, CRYZL1, CST5, CSTA, CTPS1, CTPS2, CTSH, CTSV, CUEDC2, CUL7, CUX1, CWC22, CWF19L1,
CXCL16, CXCL2, CXXC5, CYP26B1, CYP4F2, CYP4F3, CYP4V2, DACH1, DAPL1, DARS1, DAXX, DBN1, DBNDD1, DBNL, DCAF11, DCD, DCLRE1B, DCUN1D4, DDIT4L, DDX1, DDX42, DDX46, DDX47, DDX50, DDX51,
DENND6A, DFFA, DGKI, DGLUCY, DHFR, DHRS3, DHRS7, DHRS9, DIS3L, DLG2, DLGAP5, DLK2, DLX2, DLX3, DMD, DNAH1, DNAH10, DNAH11, DNAH3, DNAH6, DNAH7, DNAH8, DNAH9, DNAJB11, DNAJC16,
DNPEP, DOCK9, DPH2, DPH5, DPY19L4, DPYSL2, DPYSL4, DRAM2, DRD2, DSG3, DST, DSTYK, DTD2, DTNB, DTX3L, DUT, DXO, DYM, DYNAP, DYNC2H1, E2F2, E4F1, ECH1, ECM2, ECSIT,
EDAR, EDC3, EED, EEF1B2, EEF1G, EFCAB11, EFHD1, EFNB1, EFR3A, EGFLAM, EGLN3, EIF1, EIF2AK1, ELF3, ELN, ELOVL4, ELOVL5, EMC8, EML5, EMP1, EMP2, ENO1, ENO2, ENTREP2, EOGT,
EPAS1, EPB41L2, EPB41L5, EPHA4, EPHA5, EPHA8, EPHB1, EPRS1, EPS8, ERC1, ERCC5, ERO1A, ESRRG, ESYT1, ETHE1, EXOC7, EXOC8, EXT1, EYA2, EYA3, EYA4, F2R, F2RL2, FABP12, FABP5,
FABP7, FADS1, FADS2, FAIM, FAM120B, FAM13A, FAM161A, FAM168B, FAM184A, FAM20B, FANCE, FANCL, FASN, FASTKD1, FBH1, FBXL4, FBXO17, FBXO44, FES, FETUB, FGF11, FGF12, FGF13, FGF14, FGFBP1,
FGFR2, FHL1, FIP1L1, FKBP15, FKBP8, FLYWCH1, FMN1, FN1, FN3KRP, FNTA, FOSL2, FOXP1, FOXP2, FOXRED2, FPGT, FREM2, FRMPD1, FRMPD2, FSAF1, FSCN1, FSCN2, FTO, FUNDC2, FUZ, FXN,
FZD1, FZD5, G6PC2, G6PC3, GABRB3, GABRR1, GABRR2, GALNT14, GALR3, GAPDH, GARS1, GAS2L1, GAS7, GBP6, GDI1, GDPD5, GEMIN7, GFM1, GFRA1, GGA2, GINS4, GJA3, GJA8, GJB7, GLO1,
GLRX, GLUD1, GLUD2, GLUL, GLYR1, GMDS, GMPPB, GNA11, GNAL, GNAS, GNAT1, GNAT2, GNB3, GNE, GNG3, GNGT2, GNL3, GNPTG, GOLGB1, GOLM1, GOLPH3, GON4L, GORASP1, GORASP2, GPBP1,
GPC1, GPLD1, GPN2, GPN3, GPR143, GPR152, GPR155, GPR162, GPR75, GPX4, GRHL3, GRIK1, GRIPAP1, GRK1, GRK7, GSDMA, GSDME, GSG1, GSK3A, GSK3B, GSN, GSTM4, GSTO1, GTF2F1, GTF2F2,
GTF2H3, GUCA1A, GUCA1C, GUCY1B1, GUCY2D, GUCY2F, GUK1, H2AC11, H2AC18, H2AC19, H2AJ, H2AZ1, H2BC15, H2BC18, H2BC26, H3-3A, H3-3B, H4C1, H4C11, H4C12, H4C13, H4C14, H4C15, H4C16, H4C2,
H4C3, H4C4, H4C5, H4C6, H4C8, H4C9, HACD3, HADHB, HAGHL, HAUS6, HAUS8, HBEGF, HDAC2, HDAC5, HDAC9, HEBP2, HECTD4, HERPUD1, HES2, HEXA, HEXIM2, HINFP, HINT3, HIRA, HKDC1,
HLA-G, HLCS, HLX, HM13, HMGB3, HNRNPA0, HNRNPA1, HNRNPC, HNRNPU, HNRNPUL1, HOXC13, HOXC8, HOXC9, HP, HPCA, HPS3, HPS5, HR, HRH1, HS6ST1, HSCB, HSD17B11, HSD17B14, HSPA2, HTN1,
HTN3, HTR1D, HTT, HVCN1, ICE1, IGDCC3, IGF2BP3, IGFBP2, IGFLR1, IGSF21, IL20RB, IL32, IMMP1L, IMP3, IMPG1, INF2, INHBA, INTS13, INTS3, IP6K1, IP6K3, IQSEC2, IRF3, IRF6, IRS1,
ISL2, ISLR, ISOC1, ITGBL1, ITPK1, ITPRID2, IWS1, JAM3, JMJD7, JMJD7-PLA2G4B, JTB, KAT14, KAT2A, KCNAB2, KCNB1, KCNC3, KCNE1, KCNIP4, KCNJ12, KCNJ13, KCNJ2, KCNJ5-AS1, KCNMA1, KCNMB4, KCNQ2,
KCNQ4, KCNQ5, KCNS1, KCNS3, KCTD10, KCTD12, KCTD16, KDM1B, KDM2A, KDM3B, KDM5A, KDM5C, KHDRBS3, KHSRP, KIAA0753, KIF12, KIF13A, KIF16B, KIF17, KIF1A, KIF20A, KIF3A, KIF4A, KIFBP, KIFC3,
KIRREL2, KITLG, KLF10, KLF4, KLHDC3, KLHL34, KLHL40, KLRG2, KPNB1, KREMEN1, KRT1, KRT12, KRT13, KRT15, KRT17, KRT3, KRT76, KRT78, KRT84, LACRT, LAMB3, LAP3, LAPTM4B, LARP4, LCLAT1,
LCN1, LEPROTL1, LGALS12, LGSN, LIG1, LIM2, LIMS1, LIN37, LMCD1, LMNB1, LMNTD1, LMO1, LMO4, LONP1, LOXL4, LPCAT1, LPCAT3, LRFN4, LRIT1, LRIT2, LRP12, LRP8, LRRC38, LRRC8E, LRRN4CL,
LRWD1, LSM1, LSM10, LSP1, LSS, LTA4H, LTK, LUM, LY6D, LYPD2, LYPLA1, LYRM1, LYSMD3, LYSMD4, LZIC, MACC1, MACROD1, MAK, MALSU1, MAML3, MAN1C1, MANF, MAP3K13, MAP3K5, MAP3K8,
MAP4, MATK, MAVS, MBTD1, MCTS1, MCU, MDH2, MDM2, MEA1, MED15, MED24, MED25, MED30, MEF2D, MEGF10, MEIS2, METTL25B, METTL2B, MFAP5, MFGE8, MFSD2A, MGARP, MIA2, MIA3, MIB2,
MIER1, MIF, MIR3187, MKRN2, MLPH, MLX, MLXIPL, MLYCD, MMD2, MMP14, MMS19, MOAP1, MOSPD3, MPHOSPH9, MPND, MPP3, MPP4, MPZL2, MPZL3, MR1, MRPL18, MRPL22, MRPL51, MRPL57, MRPL58,
MRPS23, MRPS27, MRPS34, MRPS5, MRPS7, MSMO1, MSRB2, MTA2, MTARC1, MTF2, MTHFD1, MTHFD1L, MTMR6, MTNR1B, MTREX, MTRF1L, MTX3, MVP, MXRA8, MYBBP1A, MYBL2, MYBPC1, MYCBP, MYH10, MYH13,
MYL11, MYL6, MYLK3, MYO1C, MYO1F, MYO7A, MYOC, MYOG, MYRIP, MZT2B, NAA25, NAA40, NACC1, NAGPA, NASP, NBAS, NBL1, NCEH1, NDP, NDRG1, NDUFA1, NDUFA5, NDUFAF2, NDUFB11, NDUFV1,
NECAP2, NECTIN2, NEDD1, NEFH, NEFM, NELFE, NET1, NETO1, NEUROD1, NEUROG1, NFATC2IP, NFE2L1, NFE2L2, NFX1, NGF, NHLH1, NIPAL1, NIPAL4, NISCH, NKX2-8, NLRX1, NME1-NME2, NME2, NME3, NMNAT1,
NNAT, NNMT, NOAZFP, NOC4L, NOP2, NOS1, NOS2, NOTCH2NLA, NPDC1, NPEPPS, NPR1, NPR3, NPVF, NR1I3, NR2C1, NR2E3, NRARP, NRL, NSDHL, NT5C, NT5DC2, NUB1, NUBP1, NUCLEOLIN, NUDC,
NUDT12, NUDT21, NUDT4, NUDT7, NUDT8, NUMBL, NVL, NXNL1, NYNRIN, ODF2, OGA, OGG1, OIT3, OLFM1, OLFML2A, OLFML2B, OPN1LW, OPN1MW, OPN1MW2, OPN1SW, OPRPN, OPTC, OPTN, OR10A4, OR10A5,
OR5P2, OR5P3, OR8B8, OR8D1, OR8D2, ORMDL1, OS9, OSBPL9, OTOR, OTP, OTUB2, OTUD4, OTUD7B, OTX1, OTX2, OXNAD1, P3H2, PACC1, PACS2, PACSIN2, PAFAH2, PAGR1, PAICS, PAIP2, PAK4,
PALLD, PALS1, PALS2, PAN2, PAPSS1, PARD6A, PASK, PATL1, PAX6, PAXIP1, PCBP2, PCCA, PCDH15, PCGF6, PCID2, PCLAF, PCP4, PCSK5, PCSK7, PDAP1, PDC, PDCL3, PDE2A, PDE4C, PDE5A,
PDE6A, PDE6B, PDE6C, PDE6G, PDE6H, PDE9A, PDGFD, PDXK, PDXP, PERM1, PERP, PEX11B, PEX5, PEX7, PGAM5, PGM2L1, PGRMC2, PHAX, PHC2, PHF20, PHF21B, PHLPP2, PHYHIPL, PIBF1, PID1,
PIGM, PIGO, PIGQ, PIK3IP1, PINX1, PITPNC1, PITX2, PKD2L1, PKM, PKP3, PLA2G2A, PLA2G4B, PLA2G4C, PLA2G4E, PLAG1, PLCB4, PLCH1, PLEKHB1, PLEKHG4, PLEKHG6, PLGRKT, PLS1, PNN, PNO1, PNP,
PNPLA2, POC1A, PODN, POF1B, POGZ, POLR1D, POLR2J3, POLR3B, POLR3E, POLR3GL, POMP, PORCN, POU4F1, POU4F2, POU6F2, PPARGC1B, PPCDC, PPDPF, PPEF1, PPEF2, PPFIBP2, PPIP5K1, PPP1R15B, PPP1R3B, PPP1R3C,
PPP2R3A, PPP2R5A, PPP2R5C, PPP2R5D, PPP2R5E, PPP3CC, PPP4R3A, PRDM2, PRELID1, PRELID3B, PREX1, PRKACA, PRKACB, PRKN, PRMT2IP, PRMT6, PROM1, PROM2, PRPF3, PRR11, PRR4, PRRC2B, PRRT2, PRSS36, PRTFDC1,
PSAP, PSEN1, PSIP1, PSMD12, PSMD3, PSME3IP1, PSMG1, PTBP2, PTCD3, PTGFR, PTH2R, PTK7, PTP4A3, PTPN1, PTPN11, PTPN12, PTPN13, PTPN2, PTPRF, PUS7, PYGM, QTRT2, RAB17, RAB22A, RAB27A,
RAB33B, RAB35, RAB43, RAB5B, RABGGTA, RABL2A, RABL2B, RAD54L2, RAI14, RALA, RALB, RALGAPB, RAN, RANBP3, RAPGEFL1, RARG, RASL12, RASSF2, RAX, RAX2, RBBP4, RBL1, RBM17, RBM43, RBMXL1,
RBP1, RBP3, RBPJ, RCC1, RCL1, RCVRN, RD3, RDH10, RDH11, RDH8, RDX, REEP5, REEP6, RELT, REPIN1, RERG, RETREG3, RGMA, RGPD4, RGR, RGS16, RGS20, RGS5, RGS9, RHBDD1,
RHBDF2, RHCG, RHO, RHOA, RHOBTB2, RHOC, RIN3, RING1, RIPPLY3, RIT1, RNASE10, RNF10, RNF111, RNF123, RNF146, RNF166, RNF213, RNF4, RNF43, RNPC3, RNPS1, ROM1, RORA, RORB, RP1,
RP1L1, RP2, RPAIN, RPAP1, RPE65, RPGR, RPGRIP1, RPL22, RPL27, RPL27A, RPL34, RPL36A, RPL37A, RPL39, RPL7, RPL7A, RPL7L1, RPL9, RPLP1, RPRD1A, RPRML, RPS11, RPS15A, RPS16, RPS19,
RPS24, RPS25, RPS27, RPS29, RPS3A, RPS5, RPS6KB1, RPUSD3, RRAD, RRH, RRM2B, RS1, RSBN1L, RSRC1, RSU1, RTBDN, RTN3, RXRG, S100A12, S100A13, S100A8, SACK1G, SAG, SAMD11, SART3,
SBNO2, SBSPON, SCAF1, SCAMP2, SCAND3, SCAPER, SCARB2, SCG3, SCGB1A1, SCGB2A1, SCIN, SCMH1, SCNM1, SCNN1A, SCNN1D, SCP2, SCPEP1, SCYL1, SDF4, SDHA, SDK2, SEC16B, SEC24A, SEC24B, SEH1L,
SEMA4A, SEMA4D, SENP6, SEPTIN9, SERAC1, SERPINB1, SERPINB13, SERPINF1, SERPINI1, SETD3, SETX, SF1, SF3A3, SF3B2, SF3B5, SFRP2, SFRP5, SFT2D2, SFXN3, SGCD, SGMS2, SH2B1, SH2D3A, SH3BGRL2, SH3BP4,
SH3RF1, SHQ1, SHROOM2, SIAH1, SIRT3, SIRT5, SIRT6, SIX3, SIX5, SIX6, SKA2, SKP1, SLC12A2, SLC12A4, SLC19A1, SLC19A2, SLC1A7, SLC22A3, SLC24A1, SLC24A2, SLC24A5, SLC25A23, SLC25A24, SLC25A28, SLC25A33,
SLC25A4, SLC25A5, SLC25A6, SLC26A2, SLC26A5, SLC27A3, SLC29A3, SLC29A4, SLC30A6, SLC35A5, SLC37A2, SLC37A4, SLC38A1, SLC38A2, SLC38A5, SLC39A11, SLC39A6, SLC44A1, SLC44A2, SLC45A3, SLC46A1, SLC47A1, SLC4A11, SLC4A4, SLC4A7,
SLC6A6, SLC6A8, SLC7A11, SLC7A8, SLPI, SLTM, SLU7, SMAD9, SMARCC1, SMCHD1, SMCR8, SMIM11, SMIM19, SMYD4, SNAP25, SNRPD1, SNX27, SNX6, SOD2, SOX2, SOX9, SPAG9, SPATS2L, SPC24, SPG11,
SPG21, SPHK2, SPOUT1, SPPL2B, SPRED1, SPRR1B, SPRR2A, SPRR2D, SPRR3, SPSB3, SPTBN5, SPTSSA, SRCIN1, SRD5A1, SRD5A3, SRP54, SRPRB, SRRM2, SSBP3, SSBP4, SSH1, SSPN, SSTR2, SSU72, SSX2IP,
ST6GALNAC3, ST6GALNAC5, STAG2, STAMBP, STAT2, STAT6, STAU2, STIM2, STK26, STK3, STOM, STRAP, STRBP, STX1B, STX4, STXBP3, STXBP4, SUCLA2, SUMF2, SUPT16H, SUV39H1, SV2A, SYK, SYNCRIP, SYNE1,
SYNE2, SYNPR, TAB2, TAB3, TADA2A, TAF15, TAF5L, TAF7L, TAFA2, TATDN1, TAX1BP1, TAX1BP3, TBC1D24, TBC1D7, TBCC, TBCE, TBPL1, TBX20, TCAIM, TCEAL3, TCF7L1, TCN2, TCOF1, TEAD2, TECPR1,
TECR, TEF, TENT5A, TESK1, TFAM, TFRC, TGFB1, TGFBR3, TGIF2, TGM3, THAP4, THBS3, THEM5, THNSL2, THUMPD3, THY1, TICRR, TIGD6, TIMM50, TIMM8A, TJP3, TM7SF2, TMBIM1, TMC2, TMEM114,
TMEM131L, TMEM145, TMEM147, TMEM154, TMEM164, TMEM167B, TMEM169, TMEM185A, TMEM187, TMEM201, TMEM215, TMEM245, TMEM268, TMEM38A, TMEM50B, TMEM51, TMEM53, TMEM60, TMEM87B, TMOD2, TMPO, TMPRSS11A, TMPRSS11F, TMPRSS2, TMPRSS3,
TMSB15A, TMUB2, TMX2, TMX3, TNFRSF10A, TNFRSF11B, TNFRSF1A, TNFRSF21, TNFSF11, TNNC2, TOLLIP, TOMM20, TOMM40, TOMM40L, TOMM7, TOR3A, TP53INP2, TPD52, TPD52L2, TPM1, TPM4, TPPP3, TRAF4, TRAFD1, TRAP1,
TRAPPC2L, TREX1, TRIM11, TRIM14, TRIM24, TRIM62, TRIM63, TRIOBP, TRMT10B, TRMT9B, TSC22D3, TSEN2, TSEN34, TSG101, TSHZ2, TSPAN10, TTC5, TTK, TTLL1, TTR, TUBA1A, TUBB, TUBB2A, TUBD1, TUBGCP3,
TUFT1, TULP1, TULP3, TXN, TXN2, TXNDC5, TXNIP, TYW5, UBA7, UBE2D2, UBE2Z, UBL3, UBL5, UBN2, UBR3, UBR7, UBXN4, UEVLD, UGT1A8, UGT2A1, UHMK1, ULK3, UNC119, UNG, UPF3A,
UPK1B, UPK3BL1, UQCC6, USF3, USH1G, USP1, USP10, USP11, USP13, USP3, USP33, USP47, USP48, USP49, USP9X, USP9Y, UTP14A, UVRAG, VARS2, VCAM1, VCL, VCPKMT, VDAC2, VDR, VEGFA,
VEZT, VILL, VMA22, VPS11, VPS26A, VPS26B, VPS35L, VPS36, VPS53, VSX1, VWA2, WASHC2A, WBP1, WBP11, WDR1, WDR19, WDR36, WDR44, WDR48, WDR75, WDR81, WDR83OS, WIPF2, WNT5A, XIRP1,
XIRP2, XKRX, XPO5, XRCC1, YARS2, YIPF5, YTHDF3, YWHAZ, YY1AP1, ZBTB1, ZBTB14, ZBTB24, ZBTB40, ZBTB49, ZBTB9, ZC2HC1A, ZC3H11A, ZCCHC17, ZDHHC13, ZFAND1, ZFAND5, ZFP30, ZFP82, ZFP90, ZFR,
ZFYVE1, ZMYND8, ZNF124, ZNF185, ZNF195, ZNF197, ZNF2, ZNF200, ZNF211, ZNF232, ZNF233, ZNF234, ZNF253, ZNF256, ZNF266, ZNF280C, ZNF331, ZNF335, ZNF354A, ZNF358, ZNF385A, ZNF414, ZNF440, ZNF473, ZNF480,
ZNF484, ZNF518A, ZNF542P, ZNF543, ZNF551, ZNF554, ZNF568, ZNF569, ZNF571, ZNF572, ZNF573, ZNF589, ZNF610, ZNF618, ZNF624, ZNF644, ZNF653, ZNF664, ZNF70, ZNF704, ZNF74, ZNF780A, ZNF793, ZNF808, ZNF827,
ZNF845, ZNF852, ZNHIT1, ZPLD1, ZRANB3, ZSCAN20, ZSWIM9
